Organism: Arabidopsis thaliana
Source: miEAA, miRBase Seed family mature

microRNAs (1):
ath-miR773b-3p

microRNA set: UUGAUUC
